PMC4307112 F6
Homo sapiens, Enrichr library PFOCR Pathways 2023

Study: PMC4307112
Set type: genes read from a pathway figure of a published paper
Resource: https://pfocr.wikipathways.org/

Genes (9):
AR, CFTR, CTRL, FAS, FOXO1, INS, INS2, PIR, PLAT
